Organism: Homo sapiens
Source: HGNC gene groups

Members (73):
- TMEM177 (transmembrane protein 177)
- NDUFAF2 (NADH:ubiquinone oxidoreductase complex assembly factor 2)
- OCIAD2 (OCIA domain containing 2)
- CHCHD7 (coiled-coil-helix-coiled-coil-helix domain containing 7)
- FDXR (ferredoxin reductase)
- SURF1 (SURF1 cytochrome c oxidase assembly factor)
- COA6 (cytochrome c oxidase assembly factor 6)
- BCS1L (BCS1 ubiquinol-cytochrome c reductase complex chaperone)
- TACO1 (translational activator of cytochrome c oxidase I)
- COX10 (cytochrome c oxidase assembly factor heme A:farnesyltransferase COX10)
- NDUFAF7 (NADH:ubiquinone oxidoreductase complex assembly factor 7)
- COX15 (cytochrome c oxidase assembly factor COX15)
- UQCC3 (ubiquinol-cytochrome c reductase complex assembly factor 3)
- COX19 (cytochrome c oxidase assembly factor COX19)
- UQCC2 (ubiquinol-cytochrome c reductase complex assembly factor 2)
- TMEM242 (transmembrane protein 242)
- LYRM7 (LYR motif containing 7)
- COA1 (cytochrome c oxidase assembly factor 1)
- COX20 (cytochrome c oxidase assembly factor COX20)
- PET100 (PET100 cytochrome c oxidase chaperone)
- PNKD (PNKD metallo-beta-lactamase domain containing)
- NDUFAF8 (NADH:ubiquinone oxidoreductase complex assembly factor 8)
- CMC1 (C-X9-C motif containing 1)
- SDHAF1 (succinate dehydrogenase complex assembly factor 1)
- FOXRED1 (FAD dependent oxidoreductase domain containing 1)
- TTC19 (tetratricopeptide repeat domain 19)
- PET117 (PET117 cytochrome c oxidase chaperone)
- HIGD2A (HIG1 hypoxia inducible domain family member 2A)
- FMC1 (formation of mitochondrial complex V assembly factor 1)
- OXA1L (OXA1L mitochondrial inner membrane insertase)
- NUBPL (NUBP iron-sulfur cluster assembly factor, mitochondrial)
- COX11 (cytochrome c oxidase copper chaperone COX11)
- UQCC5 (ubiquinol-cytochrome c reductase complex assembly factor 5)
- COX16 (cytochrome c oxidase assembly factor COX16)
- ATPAF2 (ATP synthase mitochondrial F1 complex assembly factor 2)
- RTN4IP1 (reticulon 4 interacting protein 1)
- COX18 (cytochrome c oxidase assembly factor COX18)
- NDUFAF3 (NADH:ubiquinone oxidoreductase complex assembly factor 3)
- SDHAF3 (succinate dehydrogenase complex assembly factor 3)
- DMAC2 (distal membrane arm assembly component 2)
- SCO1 (synthesis of cytochrome C oxidase 1)
- NDUFAF4 (NADH:ubiquinone oxidoreductase complex assembly factor 4)
- SDHAF2 (succinate dehydrogenase complex assembly factor 2)
- FDX2 (ferredoxin 2)
- SFXN4 (sideroflexin 4)
- CMC2 (C-X9-C motif containing 2)
- TMEM186 (transmembrane protein 186)
- ATPAF1 (ATP synthase mitochondrial F1 complex assembly factor 1)
- COA8 (cytochrome c oxidase assembly factor 8)
- COA7 (cytochrome c oxidase assembly factor 7)
- COX7A2L (cytochrome c oxidase subunit 7A2 like)
- SCO2 (synthesis of cytochrome C oxidase 2)
- SMIM20 (small integral membrane protein 20)
- UQCC4 (ubiquinol-cytochrome c reductase complex assembly factor 4)
- UQCC6 (ubiquinol-cytochrome c reductase complex assembly factor 6)
- LRPPRC (leucine rich pentatricopeptide repeat containing)
- COA3 (cytochrome c oxidase assembly factor 3)
- COX17 (cytochrome c oxidase copper chaperone COX17)
- HIGD1A (HIG1 hypoxia inducible domain family member 1A)
- TMEM126A (transmembrane protein 126A)
- COA5 (cytochrome c oxidase assembly factor 5)
- COX14 (cytochrome c oxidase assembly factor COX14)
- TMEM70 (transmembrane protein 70)
- TMEM223 (transmembrane protein 223)
- NDUFAF1 (NADH:ubiquinone oxidoreductase complex assembly factor 1)
- HCCS (holocytochrome c synthase)
- SDHAF4 (succinate dehydrogenase complex assembly factor 4)
- COA4 (cytochrome c oxidase assembly factor 4 homolog)
- TIMMDC1 (translocase of inner mitochondrial membrane domain containing 1)
- DMAC1 (distal membrane arm assembly component 1)
- NDUFAF6 (NADH:ubiquinone oxidoreductase complex assembly factor 6)
- UQCC1 (ubiquinol-cytochrome c reductase complex assembly factor 1)
- NDUFAF5 (NADH:ubiquinone oxidoreductase complex assembly factor 5)

Further genes annotated to more specific terms (3):
TMEM126B, ACAD9, ECSIT

Gene group: Mitochondrial respiratory chain complex assembly factors
References: PMID:27048931, PMID:27720676, PMID:28870773, PMID:30292820.
Identifier: HGNC group 645
Child terms with annotated genes: Mitochondrial complex I assembly complex (6)
